Organism: Caenorhabditis elegans
Source: WormEnrichr library GO Biological Process GeneRIF Predicted zscore
Set type: genes predicted for the term from their co-expression with genes already linked to it

Genes (200):
aap-1, act-2, ani-1, apc-1, apc-17, apr-1, aspm-1, athp-1, athp-2, B0205.9, bath-2, bltp-2, bmk-1, brf-1, C08F8.3, C28A5.1, C49F5.6, C50B6.3, C50F2.2, capg-1, capg-2, ccep-97, cdc-5L, cdk-1, cdl-1,
ced-9, cfp-1, citk-2, cku-70, ctf-4, cyk-4, dcr-1, ddx-17, dnsn-1, dom-3, dpl-1, drp-1, drsh-1, dsb-2, dscc-1, dsh-2, duo-3, dut-1, efl-1, eftu-2, emb-5, ergo-1, eri-1, evl-14, F23D12.2,
F26G1.1, F46B6.5, F57C9.4, fbxa-206, fcd-2, gei-6, gld-3, gldr-2, glel-1, glh-3, glp-1, gon-4, gsox-1, hcf-1, hcp-1, hcp-2, hcp-4, hcp-6, him-1, him-17, hira-1, hrpf-2, hrpk-2, hsr-9, icp-1,
ifet-1, imb-2, ints-7, ints-8, isw-1, jhdm-1, kle-2, klp-19, knl-1, lex-1, lin-35, lin-53, lin-54, lin-65, madf-6, mbtr-1, mcm-10, mcm-2, mcm-3, mcm-4, mcm-6, mcm-7, meg-4, mel-28, mes-1,
mes-4, met-2, mip-2, mlh-1, mre-11, msh-2, msh-6, mtr-4, mus-101, mut-7, nasp-2, ndc-80, nefr-1, nfi-1, nmy-2, nop-1, npp-10, npp-15, npp-21, npp-3, npp-5, npp-6, npp-8, orc-1, orc-4,
pash-1, patr-1, pcn-1, pig-1, plk-1, pola-1, pold-1, pole-1, prmt-9, prp-8, R11D1.1, rad-50, rcor-1, rgr-1, rif-1.1, rmh-1, rnh-2, rnr-1, rod-1, rpa-1, rpb-2, rpb-3, scc-1, scc-3, set-21,
set-24, set-5, sftb-1, sin-3, skp-1, smc-3, smc-4, smc-5, smc-6, smgl-2, sna-2, snpc-4, spd-2, spd-5, spt-16, srgp-1, sumv-1, sun-1, sur-2, swsn-2.2, swsn-7, syf-3, T16G12.6, T24D1.2, tbc-2,
tbg-1, teg-4, tftc-3, tim-1, top-2, trcs-2, trr-1, ubq-1, ubr-5, ulp-1, ulp-2, unc-59, usp-46, vrk-1, wapl-1, wee-1.3, xpo-1, Y106G6H.6, Y119C1A.1, Y24F12A.1, ythc-2, zen-4, ztf-8, zyg-12, zyg-9

Gene list: DNA repair (GO:0006281)
